Gene list: delamination (GO:0060232)
Species: Drosophila melanogaster
Database: FlyEnrichr library GO Biological Process GeneRIF
Set type: genes linked to the term through PubMed papers that mention both

Genes (16):
Ama, baz, elav, parvin, Gli, mTor, Tsc1, Dfd, Abl, Sox21a, gig, sktl, CycE, wor, Nrt, chic
